GO term: inosine catabolic process
Species: Macaca mulatta
Database: Gene Ontology annotations
Description: The chemical reactions and pathways resulting in the breakdown of inosine, hypoxanthine riboside, a nucleoside found free but not in combination in nucleic acids except in the anticodons of some tRNAs.
Identifier: GO:0006148
Synonyms: inosine breakdown; inosine catabolism; inosine degradation
Parent terms: is a inosine metabolic process; is a purine ribonucleoside catabolic process
Aspect: biological process
Evidence codes: IBA biological aspect of ancestor; IEA electronic annotation

Genes annotated directly (3):
- XDH (xanthine dehydrogenase): involved in, IEA
- PNP (purine nucleoside phosphorylase): involved in, IBA
- F7H566: involved in, IBA
